CHMP2B
Homo sapiens, miEAA, miRTarBase mature

microRNAs (18):
hsa-miR-124-3p, hsa-miR-1256, hsa-miR-126-5p, hsa-miR-1323, hsa-miR-16-1-3p, hsa-miR-181a-5p, hsa-miR-181b-5p, hsa-miR-181c-5p, hsa-miR-181d-5p, hsa-miR-223-3p, hsa-miR-3924, hsa-miR-4262, hsa-miR-4697-3p, hsa-miR-4698, hsa-miR-4795-3p, hsa-miR-493-5p, hsa-miR-548o-3p, hsa-miR-9-5p
